# abnormality of the musculature of the upper limbs

Organism: Homo sapiens
Source: Harmonizome dataset HPO Gene-Disease Associations
Set type: phenotype
Association: gene-phenotype associations by mapping disease genes to disease phenotypes
Measurement: association by data aggregation

Genes (57):
SGCD, VCP, HOXA13, FBXO38, PLOD3, SLC52A3, FLNA, NEFL, BIN1, PTPN11, TRPS1, SPG11, FGFR2, PAX1, HNRNPDL, DNAJB6, CUL7, FLNC, FHL1, SGCB, GARS1, TCAP, FGFR3, DCTN1, TRPV4,
LMNA, LMX1B, NSDHL, MATR3, STIM1, EYA1, TPM2, RBM8A, TRIM32, SALL4, TBX5, BSCL2, PAX3, C19orf12, TBX3, ALX3, ALS2, DES, ATP6V0A2, ANO5, RPL11, INF2, MYH7, CAPN3, SLC39A13,
TNPO3, FKRP, BICD2, MYOT, KANSL1, KCNJ2, FGF10

Link: http://compbio.charite.de/hpoweb/showterm?id=HP:0001446
